# L-serine ammonia-lyase activity

Organism: Mus musculus
Source: Gene Ontology annotations
Aspect: molecular function
Evidence codes: IBA biological aspect of ancestor; IDA direct assay; IEA electronic annotation; ISO sequence orthology; ISS sequence or structural similarity

Catalysis of the reaction: L-serine = pyruvate + NH4+.

Genes annotated directly (3):
- Sds (serine dehydratase): enables, IEA; ISS; IBA; ISO
- Sdsl (serine dehydratase-like): enables, IEA; ISS; IBA; ISO
- Srr (serine racemase): enables, IDA PMID:15536068; IDA PMID:40259883; IEA; IBA; 1 more

Identifier: GO:0003941
Synonyms: L-serine deaminase activity; L-serine hydro-lyase (deaminating) activity
Parent terms: is a ammonia-lyase activity
